Organism: Homo sapiens
Source: ChEA3 tissue library, muscle
Content: genes co-expressed with the factor in samples of this tissue

Co-expressed genes (300):
RBM15, ZNF586, SAMD8, MTPAP, ZCCHC4, TLK2, ZNF805, CDKAL1, ZNF250, VCPIP1, ZNF264, RRP8, ZNF407, RELL1, RP11-274B21.1, KDM5A, SFXN5, RNF169, AHCTF1, ZNF790, ZNF460, ZNF543, WDR7, PCF11, ZBTB43,
ZNF14, GIGYF2, ZCCHC8, RP11-124L9.1, ACOX1, TCP11L2, ZNF552, GAPVD1, ATG14, RC3H1, MLH3, CREBRF, OTUD7B, ARHGAP10, NRDE2, TAF8, MAP3K4, ZNF44, SENP5, TULP4, MARK3, ZFX, USP15, TOR1AIP2, AP4S1,
ZSCAN25, ZNF791, PMS2P3, ACAP1, FBXW7, RP11-1023L17.2, ZC3H12C, INPP5B, NUDT13, PCNX1, AFG2A, FGD4, USP31, ZNF79, ELF2, GDAP2, SPAG9, SYNE1, AP3B2, MDM4, FLACC1, ZBTB20, SWT1, HYCC2, INO80D,
RP11-176H8.1, GS1-124K5.2, FAM13A, EXOC8, B3GALNT2, RALGAPA1, ZNF638, ZSCAN5A, CEP85L, BIRC6, RETREG3, N4BP2L2, HELZ, ATG7, CCDC7, STON2, CEP192, ZNF546, FNIP1, SPATA31G1, ZNF236, INVS, ZNF451, BRWD1, AMFR,
SBNO1, PARD3, UBXN2A, KRT18P31, SMG1P1, ZNF587B, SAMD13, MDN1, SLC52A1, MGA, ANKAR, HECTD1, DNHD1, KAT6A, ZNF557, METTL25, EXOSC6, MIGA1, CEP350, SMG1P4, RP11-98J23.1, VPS13D, ZNF573, RP11-974F13.5, P2RX5-TAX1BP3,
NEK4, ZNF844, ZNF566, TRIM13, AC003989.4, LCOR, KANSL1L, BAZ2B, UBR2, VPS13C, GPBP1L1, PTCD1, VRK3, CSPP1, CENPC, GPATCH2L, ETFBKMT, ZNF772, DHODH, PHB1P12, SMG1P5, ZNF398, ASH1L, PIAS2, DGKG,
MED13, SPG11, CHD2, ZNF510, TMEM33, INTS6, ZC3H6, ZNF808, DENND4A, ZNF17, HS3ST2, LIN7C, ZNF121, ARIH1, NSUN4, PDE4D, C16orf54, RBBP5, ZNF417, TOGARAM1, INO80, PPP6R3, ASAH2B, UBR5, ANKRD36,
NOL9, ANKRD36C, CPED1, GUSBP1, RYKP1, KPNA6, GALK2, RP11-17E4.1, AOPEP, MYO9A, APLF, CWF19L2, ZFYVE26, RBKS, SNX13, CRNKL1, ZNF776, RGS17P1, ZNF283, THADA, PLEKHM3, MCPH1, SLC60A2, RELCH, UIMC1,
ZBTB35, VTI1A, ZNF644, KMT2C, FGGY, ZNF814, ZBTB25, ZNF721, CHD6, PHLPP1, RP1L1, RP11-252A24.2, SYCP3, ZNF564, HERC1, XRRA1, BRD10, MAP3K2, FBXO38, SLC25A16, PPARGC1B, LNPEP, RP11-449H3.3, ZNF91, MKRN5P,
GABPB2, FOXN2, RICTOR, KRIT1, ZNF484, ZFP30, WHAMM, ZNF433, PTPN4, RP11-214J9.1, ANAPC1, MPV17L, CIITA, PREX2, ST7L, POMK, RAPGEF6, MORC3, PCCA, ATAD2B, PLEKHA3, ZNF235, OXNAD1, PIK3C3, MRPS30,
CRYBG3, CCDC142, HSH2D, HOOK3, ZBED6, GUSBP3, SNRK, RNF213, HSPBAP1, TTC21B, ARMC8, RLF, ZFYVE9, XRN1, TDRD3, NOCT, CRLF3, SMYD4, UVRAG, CFLAR, ZBTB3, RGS9, ZNF548, ATG2B, STRN3,
ESCO1, KCNJ2, FERRY3, FAM185A, ARHGEF12, ZNF383, ZBTB37, KCNRG, AKAP9, ANKRD44, PCDHGA8, ZZZ3, PHC3, RALGAPA2, CACUL1, MRRF, SMG1P3, CRBN, VAV3, ZNF782, ZNF766, PCM1, TSC1, ZKSCAN5, ROCK2

Transcription factor: ZNF394 (zinc finger protein 394)
